Relations of Homo sapiens CDC42 in curated interaction databases, through Pathway Commons (part 2 of 2)

CDC42 interacts with MYO9B (BioGRID) [PMID 31871319]; MYOF (BioGRID) [PMID 31871319]; NAA15 (BioGRID) [PMID 31478661]; NASP (BioGRID) [PMID 31478661]; NCAPD2 (BioGRID) [PMID 31478661]; NCAPD3 (BioGRID) [PMID 31871319]; NCAPG2 (BioGRID) [PMID 31871319]; NCF2 (IntAct/BioGRID/HPRD) [PMID 7738010, 9642115, 11090627]; NCKAP5L (BioGRID) [PMID 31871319]; NCLN (BioGRID) [PMID 31871319]; NDC1 (BioGRID) [PMID 31871319]; NDEL1 (IntAct/DIP) [PMID 19492042]; NDFIP2 (BioGRID) [PMID 31871319]; NDUFA10 (BioGRID) [PMID 31871319]; NDUFA4 (BioGRID) [PMID 31871319]; NDUFA5 (BioGRID) [PMID 31871319]; NDUFAF3 (BioGRID) [PMID 31536960]; NDUFS1 (BioGRID) [PMID 31871319]; NDUFS3 (BioGRID) [PMID 31871319]; NDUFS8 (BioGRID) [PMID 31871319]; NDUFV1 (BioGRID) [PMID 31871319]; NDUFV3 (IntAct/BioGRID) [PMID 26496610]; NECTIN2 (BioGRID) [PMID 31871319]; NECTIN3 (BioGRID) [PMID 31871319]; NEDD8 (BioGRID) [PMID 31871319].
CDC42 interacts with NEK6 (BioGRID) [PMID 20873783]; NF1 (BioGRID) [PMID 31871319]; NF2 (BioGRID) [PMID 31871319]; NGEF (IntAct) [PMID 18256687]; NHSL3 (BioGRID) [PMID 31871319]; NIBAN2 (BioGRID) [PMID 31478661, 31871319]; NISCH (BioGRID) [PMID 31871319]; NOL6 (BioGRID) [PMID 31871319]; NOP2 (BioGRID) [PMID 31478661]; NOSTRIN (IntAct) [PMID 22751148]; NOTCH1 (BioGRID) [PMID 31871319]; NOTCH2 (BioGRID) [PMID 26344197, 31871319]; NPC1 (BioGRID) [PMID 31871319]; NPLOC4 (BioGRID) [PMID 31478661]; NQO1 (BioGRID) [PMID 31478661]; NRAS (IntAct) [PMID 30194290]; NSDHL (BioGRID) [PMID 31871319]; NSF (BioGRID) [PMID 31871319]; NSFL1C (BioGRID) [PMID 31871319]; NT5C3A (IntAct/BioGRID) [PMID 26496610]; NT5DC2 (BioGRID) [PMID 31871319]; NTPCR (BioGRID) [PMID 31871319]; NUDT21 (BioGRID) [PMID 31478661]; NUMB (BioGRID) [PMID 21122105, 31871319]; NUP155 (BioGRID) [PMID 31478661, 31871319].
CDC42 interacts with NUP205 (BioGRID) [PMID 31871319]; NUP210 (BioGRID) [PMID 31871319]; NUP85 (BioGRID) [PMID 31871319]; NUPR1 (BioGRID) [PMID 32780723]; NUS1 (BioGRID) [PMID 31871319]; OCLN (BioGRID) [PMID 31871319]; OCRL (HPRD) [PMID 12915445]; OLA1 (BioGRID) [PMID 31478661]; OLR1 (BioGRID) [PMID 31871319]; OPHN1 (BioGRID/HPRD) [PMID 9582072, 11998687, 31871319]; OSBPL10 (BioGRID) [PMID 31871319]; OSBPL8 (BioGRID) [PMID 31871319]; OVOL2 (BioGRID) [PMID 35896951]; P3H1 (BioGRID) [PMID 31478661]; P4HA1 (BioGRID) [PMID 31871319]; PABPC4 (BioGRID) [PMID 31478661]; PACSIN2 (BioGRID) [PMID 31871319]; PACSIN3 (BioGRID) [PMID 31871319]; PAK1 (BIND/IntAct/DIP/BioGRID/HPRD) [PMID 7744004, 8107774, 9535855, 9705280, 10360579, 10684602 and 25 more]; PAK2 (IntAct/BioGRID/HPRD) [PMID 9535855, 9822598, 10320322, 17353931, 20696164, 20936779 and 5 more]; PAK3 (IntAct/BioGRID) [PMID 11157984, 15824104, 20936779]; PAK4 (IntAct/BioGRID/HPRD) [PMID 9822598, 11756552, 17353931, 20936779, 22653441, 26344197 and 5 more]; PAK5 (IntAct/BioGRID/HPRD) [PMID 11756552, 12032833, 20936779, 32296183, 32707033]; PAK6 (IntAct/BioGRID/HPRD) [PMID 11773441, 20936779, 31980649, 32707033]; PALD1 (BioGRID) [PMID 31871319].
CDC42 interacts with PALLD (BioGRID) [PMID 31478661]; PALM2AKAP2 (BioGRID) [PMID 31871319]; PALS1 (IntAct) [PMID 21311754]; PANX1 (BioGRID) [PMID 31871319]; PARD3 (IntAct/BioGRID/HPRD) [PMID 10934474, 26496610, 31871319]; PARD6A (BIND/IntAct/BioGRID/HPRD) [PMID 10873802, 10934474, 11260256, 14676191, 21311754]; PARD6B (BIND/IntAct/BioGRID/HPRD) [PMID 10934474, 11260256, 14676191, 20936779, 23439680, 25416956 and 2 more]; PARD6G (BIND/IntAct/BioGRID) [PMID 8898226, 11260256, 14676191, 31871319]; PAXX (BioGRID) [PMID 31478661]; PCDH17 (BioGRID) [PMID 31871319]; PCDH7 (BioGRID) [PMID 31871319]; PCGF6 (IntAct) [PMID 21311754]; PCM1 (BioGRID) [PMID 30217970]; PCNP (BioGRID) [PMID 31478661]; PCNX3 (BioGRID) [PMID 31871319]; PCYT1A (BioGRID) [PMID 31871319]; PDCD5 (BioGRID) [PMID 31478661]; PDE3A (BioGRID) [PMID 31871319]; PDE3B (BioGRID) [PMID 31871319]; PDE6C (BioGRID) [PMID 31478661]; PDE6D (IntAct/BioGRID/HPRD) [PMID 16169070]; PDRG1 (HPRD) [PMID 14676191]; PDS5B (BioGRID) [PMID 31871319]; PDXDC1 (BioGRID) [PMID 31871319]; PDZD8 (BioGRID) [PMID 31871319].
CDC42 interacts with PEAK1 (BioGRID) [PMID 31871319]; PEBP1 (BioGRID) [PMID 31536960]; PFKM (BioGRID) [PMID 31871319]; PFKP (BioGRID) [PMID 31871319]; PGD (BioGRID) [PMID 31478661]; PGGT1B (IntAct/BioGRID/HPRD) [PMID 15451670, 31980649]; PGRMC1 (BioGRID) [PMID 31871319]; PGRMC2 (BioGRID) [PMID 31871319]; PHACTR4 (BioGRID) [PMID 31871319]; PHAX (BioGRID) [PMID 31478661]; PHB1 (BioGRID) [PMID 31871319]; PHB2 (BioGRID) [PMID 31478661]; PHF6 (BioGRID) [PMID 31871319]; PHPT1 (BioGRID) [PMID 31478661]; PI4K2A (BioGRID) [PMID 31871319]; PI4KA (BioGRID) [PMID 31871319]; PICALM (BioGRID) [PMID 31478661, 31871319]; PIGS (BioGRID) [PMID 31871319]; PIGT (BioGRID) [PMID 31871319]; PIH1D1 (HPRD) [PMID 14676191]; PIK3C2A (BioGRID) [PMID 31871319]; PIK3R1 (IntAct/BioGRID/HPRD) [PMID 7629060, 8034624, 9381982, 25284480, 31871319]; PIK3R2 (BioGRID) [PMID 31871319]; PKHD1 (BioGRID/HPRD) [PMID 10934474, 31871319]; PKN2 (BioGRID) [PMID 31871319].
CDC42 interacts with PKP2 (BioGRID) [PMID 31871319]; PKP3 (BioGRID) [PMID 31871319]; PKP4 (BioGRID) [PMID 31871319]; PLCB4 (BioGRID) [PMID 31871319]; PLCG2 (BioGRID) [PMID 35831314]; PLD1 (BioGRID/HPRD) [PMID 10747870, 31871319]; PLEKHA1 (BioGRID) [PMID 31871319]; PLEKHA4 (BioGRID) [PMID 31091453]; PLEKHA5 (BioGRID) [PMID 31871319]; PLEKHA7 (BioGRID) [PMID 31871319]; PLEKHG1 (BioGRID) [PMID 31871319, 32203420]; PLEKHG2 (BioGRID/HPRD) [PMID 11839748, 31871319]; PLEKHG3 (BioGRID) [PMID 31871319, 32203420]; PLEKHG4 (IntAct/BioGRID) [PMID 21311754, 31871319, 32203420]; PLEKHG4B (BioGRID) [PMID 32203420]; PLOD2 (BioGRID) [PMID 31871319]; PLXNA1 (BioGRID) [PMID 31871319]; PLXNB2 (BioGRID) [PMID 31871319]; PMAIP1 (BioGRID) [PMID 32913203]; PMS1 (BioGRID) [PMID 31478661]; PNISR (IntAct/BioGRID) [PMID 26496610]; PNMA1 (HPRD) [PMID 14676191]; PNMA2 (HPRD) [PMID 14676191]; PODXL (BioGRID) [PMID 31871319]; POLR1D (IntAct/BioGRID) [PMID 26496610].
CDC42 interacts with POLR2C (BioGRID) [PMID 31871319]; POR (BioGRID) [PMID 31871319]; PPA1 (BioGRID) [PMID 31871319]; PPAN (BioGRID) [PMID 31871319]; PPFIA1 (BioGRID) [PMID 31871319]; PPFIBP1 (BioGRID) [PMID 31871319]; PPIA (BioGRID) [PMID 31871319]; PPP1R12A (BioGRID) [PMID 35271311]; PPP1R13B (BioGRID) [PMID 31871319]; PPP1R9A (BioGRID) [PMID 31871319]; PPP1R9B (BioGRID) [PMID 35271311]; PPP2CB (HPRD) [PMID 14676191]; PPP2R1A (BioGRID/HPRD) [PMID 14676191, 31478661]; PPP2R2A (IntAct/BioGRID) [PMID 31980649]; PPP2R2B (IntAct) [PMID 19156129]; PRDX1 (IntAct/BioGRID) [PMID 26496610]; PRDX3 (IntAct/BioGRID) [PMID 26496610, 31478661]; PREB (BioGRID) [PMID 31871319]; PREX1 (IntAct/DIP/BioGRID) [PMID 27150042, 32203420]; PREX2 (BioGRID) [PMID 32203420]; PRKACA (BioGRID) [PMID 31871319]; PRKAR1B (IntAct) [PMID 21311754]; PRKCA (BIND/HPRD) [PMID 11284700]; PRKCG (HPRD) [PMID 14676191]; PRKCI (IntAct/BioGRID/HPRD) [PMID 10934474, 11260256, 14676191, 26496610, 31871319].
CDC42 interacts with PRKCZ (IntAct/HPRD) [PMID 10733591, 14676191, 26496610]; PRKDC (BioGRID) [PMID 31871319]; PRKN (BioGRID) [PMID 35256949]; PRKRA (IntAct) [PMID 21311754]; PRPS1 (IntAct/BioGRID) [PMID 31980649]; PRPS2 (IntAct/BioGRID) [PMID 31980649]; PRPSAP1 (IntAct/BioGRID) [PMID 31980649]; PRPSAP2 (IntAct/BioGRID) [PMID 31980649]; PSAT1 (BioGRID) [PMID 31478661]; PSD3 (BioGRID) [PMID 31871319]; PSIP1 (BioGRID) [PMID 31478661]; PSKH2 (IntAct/BioGRID) [PMID 32707033]; PSMB1 (BioGRID) [PMID 31478661]; PSMC4 (IntAct) [PMID 21311754]; PSMC5 (BioGRID) [PMID 31478661]; PSMC6 (BioGRID) [PMID 31478661]; PSMD11 (BioGRID) [PMID 31478661]; PSMD12 (BioGRID) [PMID 31478661]; PSMD3 (BioGRID) [PMID 31478661]; PSME3 (BioGRID) [PMID 31478661]; PTBP3 (IntAct) [PMID 22575643]; PTDSS1 (BioGRID) [PMID 31871319]; PTPN1 (BioGRID) [PMID 31871319]; PTPN11 (IntAct) [PMID 35384245]; PTPN13 (BioGRID) [PMID 31871319].
CDC42 interacts with PTPN14 (BioGRID) [PMID 31871319]; PTPN2 (IntAct) [PMID 16293614]; PTPRF (BioGRID) [PMID 31871319]; PTPRJ (BioGRID) [PMID 31871319]; PTPRS (BioGRID) [PMID 31871319]; PUS1 (BioGRID) [PMID 31871319]; PXDN (BioGRID) [PMID 31478661]; PXN (DIP) [PMID 19492042]; QSER1 (BioGRID) [PMID 31871319]; RAB11A (BioGRID) [PMID 31536960, 37232246]; RAB11B (BioGRID) [PMID 26344197, 31871319]; RAB11FIP1 (BioGRID) [PMID 31871319]; RAB11FIP5 (BioGRID) [PMID 31871319]; RAB14 (BioGRID) [PMID 26344197]; RAB18 (BioGRID) [PMID 31871319]; RAB1A (BioGRID) [PMID 26344197, 31871319]; RAB1B (BioGRID) [PMID 26344197, 31871319]; RAB23 (BioGRID) [PMID 31871319]; RAB2A (BioGRID) [PMID 31871319]; RAB32 (BioGRID) [PMID 31871319]; RAB35 (IntAct/BioGRID) [PMID 19289122, 31871319]; RAB4A (BioGRID) [PMID 37232246]; RAB5B (BioGRID) [PMID 31871319]; RAB5C (BioGRID) [PMID 31871319]; RAB6D (BioGRID) [PMID 31871319].
CDC42 interacts with RAB7A (BioGRID) [PMID 31536960, 31871319]; RAB8A (BioGRID) [PMID 31871319]; RAB9A (BioGRID) [PMID 31871319]; RABL3 (BioGRID) [PMID 31871319]; RABL6 (IntAct/BioGRID) [PMID 26496610]; RAC1 (IntAct/DIP/BioGRID) [PMID 7493928, 21435037, 25150978, 31871319]; RAC2 (BioGRID/HPRD) [PMID 9748241, 31871319]; RAC3 (BioGRID) [PMID 31871319]; RAD51 (IntAct/BioGRID) [PMID 26496610]; RAI14 (BioGRID) [PMID 31871319]; RALA (BioGRID) [PMID 31871319]; RALGAPA1 (BioGRID) [PMID 31871319]; RALGAPB (BioGRID) [PMID 31871319]; RALGDS (IntAct) [PMID 23175184]; RAMP3 (HPRD) [PMID 14676191]; RANBP9 (IntAct) [PMID 21311754]; RAP1A (BioGRID) [PMID 22939629, 26344197]; RAP1B (BioGRID) [PMID 26344197, 31871319]; RAP1GDS1 (IntAct/BioGRID) [PMID 20936779, 31478661, 31980649]; RAP2B (BioGRID) [PMID 31871319]; RAPH1 (BioGRID) [PMID 31871319]; RARS1 (BioGRID) [PMID 31478661]; RASA3 (BioGRID) [PMID 31871319]; RASAL2 (BioGRID) [PMID 31871319]; RASGRF2 (BioGRID) [PMID 32203420].
CDC42 interacts with RASIP1 (IntAct/BioGRID) [PMID 26496610]; RASSF7 (IntAct) [PMID 26496610]; RASSF8 (IntAct) [PMID 26496610]; RBM39 (BioGRID) [PMID 28302793, 31478661]; RBM8A (BioGRID) [PMID 31478661]; RBMX (BioGRID) [PMID 31871319]; RCC2 (BioGRID) [PMID 25074804]; RECQL4 (BioGRID) [PMID 29229926]; RELL1 (BioGRID) [PMID 31871319]; RET (BioGRID) [PMID 30217970]; RFC3 (BioGRID) [PMID 31871319]; RFX6 (BioGRID) [PMID 31871319]; RHOA (BioGRID) [PMID 31871319]; RHOB (BioGRID) [PMID 31871319]; RHOC (BioGRID) [PMID 31871319]; RHOD (BioGRID) [PMID 31871319]; RHOF (BioGRID) [PMID 31871319]; RHOG (BioGRID) [PMID 31871319]; RHOH (BioGRID) [PMID 31871319]; RHOJ (BioGRID/HPRD) [PMID 10967094, 31871319]; RHOQ (BioGRID) [PMID 31871319]; RHOT2 (BioGRID) [PMID 31871319]; RHOU (BioGRID) [PMID 31871319]; RHOV (BioGRID) [PMID 31871319]; RICTOR (BioGRID) [PMID 31871319].
CDC42 interacts with RIF1 (IntAct) [PMID 16169070]; RIOK3 (BioGRID) [PMID 21988832]; RIT1 (IntAct) [PMID 29734338]; RND3 (BioGRID) [PMID 31871319]; RNF4 (BioGRID) [PMID 29180619]; RNF41 (HPRD) [PMID 14676191]; RO60 (BioGRID) [PMID 31478661]; ROBO1 (BioGRID) [PMID 31871319]; ROCK1 (BioGRID) [PMID 31871319]; ROR2 (BioGRID) [PMID 31871319]; RPAP3 (HPRD) [PMID 14676191]; RPL12 (IntAct/BioGRID) [PMID 31980649]; RPL22 (IntAct/BioGRID) [PMID 20936779, 31980649]; RPL23 (IntAct/BioGRID) [PMID 20936779]; RPL27 (IntAct) [PMID 26496610]; RPL29 (IntAct/BioGRID) [PMID 31980649]; RPL38 (BioGRID) [PMID 31871319]; RPLP0 (IntAct/BioGRID) [PMID 31980649]; RPLP0P6 (IntAct/BioGRID) [PMID 31980649]; RPLP1 (IntAct/BioGRID) [PMID 31980649]; RPLP2 (IntAct/BioGRID) [PMID 31980649]; RPN1 (BioGRID) [PMID 31871319]; RPN2 (BioGRID) [PMID 31871319]; RPS12 (BioGRID) [PMID 31871319]; RPS15 (BioGRID) [PMID 31478661].
CDC42 interacts with RPS20 (IntAct/BioGRID) [PMID 31980649]; RPS21 (BioGRID) [PMID 31478661]; RPS23 (IntAct) [PMID 26496610]; RPS27 (IntAct/BioGRID) [PMID 31871319, 31980649]; RPS6KA5 (IntAct/BioGRID) [PMID 32707033]; RPS6KB1 (IntAct) [PMID 11438723]; RPUSD3 (BioGRID) [PMID 31871319]; RRAS2 (BioGRID) [PMID 31871319]; RRBP1 (BioGRID) [PMID 31871319]; RRM1 (BioGRID) [PMID 31478661]; RSL1D1 (BioGRID) [PMID 31871319]; RTN3 (BioGRID) [PMID 31871319]; RUFY1 (BioGRID) [PMID 31871319]; RUVBL1 (BioGRID) [PMID 22863883]; S100A2 (BioGRID) [PMID 33961781]; S100A9 (IntAct/BioGRID) [PMID 20936779]; SAR1A (BioGRID) [PMID 31871319]; SBF1 (BioGRID) [PMID 31871319]; SBNO1 (BioGRID) [PMID 31871319]; SCAMP1 (BioGRID) [PMID 31871319]; SCAMP3 (BioGRID) [PMID 31871319]; SCARB1 (BioGRID) [PMID 31871319]; SCFD1 (BioGRID) [PMID 31871319]; SCIN (BioGRID) [PMID 31871319]; SCMH1 (IntAct/BioGRID) [PMID 26496610].
CDC42 interacts with SCO1 (BioGRID) [PMID 31871319]; SCRIB (BioGRID) [PMID 31871319]; SCYL1 (IntAct/BioGRID) [PMID 32707033]; SDCBP (BioGRID) [PMID 31871319]; SDHA (BioGRID) [PMID 31478661]; SDR39U1 (BioGRID) [PMID 31871319]; SEC11A (BioGRID) [PMID 31871319]; SEC22B (BioGRID) [PMID 31871319]; SEC23IP (BioGRID) [PMID 31871319]; SEC24C (IntAct/BioGRID) [PMID 26496610]; SECISBP2 (BioGRID) [PMID 34133714]; SENP1 (BioGRID) [PMID 31871319]; SENP2 (BioGRID) [PMID 31871319]; SEPTIN10 (BioGRID) [PMID 31871319]; SEPTIN11 (BioGRID) [PMID 31871319]; SEPTIN2 (BioGRID) [PMID 31478661, 31871319]; SEPTIN6 (BioGRID) [PMID 31871319]; SEPTIN7 (BioGRID) [PMID 31871319]; SEPTIN8 (BioGRID) [PMID 31871319]; SEPTIN9 (BioGRID) [PMID 31871319]; SERPINB1 (BioGRID) [PMID 31478661]; SERPINB2 (BioGRID) [PMID 31478661]; SERPINB3 (BioGRID) [PMID 31478661]; SF1 (IntAct/BioGRID) [PMID 26496610, 31478661]; SF3A2 (BioGRID) [PMID 31478661].
CDC42 interacts with SFXN1 (IntAct/BioGRID) [PMID 29568061, 31871319]; SFXN3 (BioGRID) [PMID 31871319]; SGPP1 (BioGRID) [PMID 31871319]; SH2D1A (IntAct/DIP) [PMID 16983070]; SH3BGRL3 (BioGRID) [PMID 31478661]; SH3BP4 (BioGRID) [PMID 31871319]; SH3D19 (IntAct/BioGRID) [PMID 20936779, 31871319]; SH3GLB2 (BioGRID) [PMID 31871319]; SH3PXD2A (BioGRID) [PMID 31871319]; SH3RF3 (BioGRID) [PMID 20696164]; SHKBP1 (BioGRID) [PMID 31871319]; SIK2 (BioGRID) [PMID 33947818]; SLC11A2 (BioGRID) [PMID 31871319]; SLC12A2 (BioGRID) [PMID 31871319]; SLC12A4 (BioGRID) [PMID 31871319]; SLC12A7 (BioGRID) [PMID 31871319]; SLC16A1 (BioGRID) [PMID 31871319]; SLC16A3 (BioGRID) [PMID 31478661, 31871319]; SLC16A7 (BioGRID) [PMID 31871319]; SLC19A1 (BioGRID) [PMID 31871319]; SLC1A3 (BioGRID) [PMID 31871319]; SLC1A5 (BioGRID) [PMID 31871319]; SLC20A2 (BioGRID) [PMID 31871319]; SLC22A4 (BioGRID) [PMID 31871319]; SLC25A1 (BioGRID) [PMID 31871319].
CDC42 interacts with SLC25A11 (BioGRID) [PMID 31871319]; SLC25A3 (BioGRID) [PMID 31536960, 31871319]; SLC25A6 (IntAct/BioGRID) [PMID 31980649]; SLC26A6 (BioGRID) [PMID 31871319]; SLC29A1 (BioGRID) [PMID 31871319]; SLC2A1 (BioGRID) [PMID 31871319]; SLC30A1 (BioGRID) [PMID 31871319]; SLC33A1 (BioGRID) [PMID 31871319]; SLC35B2 (BioGRID) [PMID 31871319]; SLC38A1 (BioGRID) [PMID 31871319]; SLC38A2 (IntAct/BioGRID) [PMID 26496610, 31871319]; SLC39A10 (BioGRID) [PMID 31871319]; SLC39A14 (BioGRID) [PMID 31871319]; SLC39A6 (BioGRID) [PMID 31871319]; SLC39A7 (BioGRID) [PMID 31871319]; SLC3A2 (BioGRID) [PMID 31871319]; SLC4A2 (BioGRID) [PMID 31871319]; SLC4A7 (BioGRID) [PMID 31871319]; SLC6A15 (BioGRID) [PMID 31871319]; SLC6A6 (BioGRID) [PMID 31871319]; SLC6A8 (BioGRID) [PMID 31871319]; SLC7A1 (BioGRID) [PMID 31871319]; SLC7A11 (BioGRID) [PMID 31871319]; SLC7A2 (BioGRID) [PMID 31871319]; SLC7A5 (BioGRID) [PMID 31871319].
CDC42 interacts with SLC7A6 (BioGRID) [PMID 31871319]; SLC9A1 (BioGRID) [PMID 31871319]; SLCO4A1 (BioGRID) [PMID 31871319]; SLITRK4 (BioGRID) [PMID 31871319]; SLITRK5 (BioGRID) [PMID 31871319]; SMARCA4 (HPRD) [PMID 14676191]; SMC2 (BioGRID) [PMID 31478661]; SMPD4 (BioGRID) [PMID 31871319]; SNAP23 (BioGRID) [PMID 31871319]; SNAP29 (BioGRID) [PMID 31871319]; SNAP47 (BioGRID) [PMID 31871319]; SNCA (BioGRID) [PMID 36634849]; SNRNP70 (BioGRID) [PMID 31478661]; SNRPF (BioGRID) [PMID 31871319]; SNRPN (BioGRID) [PMID 31871319]; SNTB2 (BioGRID) [PMID 31871319]; SNX17 (BioGRID) [PMID 31871319]; SNX9 (BioGRID) [PMID 31871319]; SOAT1 (BioGRID) [PMID 31871319]; SOD1 (IntAct/BioGRID) [PMID 29128334]; SOWAHC (BioGRID) [PMID 31871319]; SPATA13 (IntAct/BioGRID) [PMID 17145773, 32203420]; SPCS3 (BioGRID) [PMID 31871319]; SPECC1 (BioGRID) [PMID 31871319]; SPRY4 (BioGRID) [PMID 31871319].
CDC42 interacts with SPTAN1 (BioGRID) [PMID 31871319]; SPTBN1 (BioGRID) [PMID 31871319]; SPTBN2 (BioGRID) [PMID 31871319]; SPTLC1 (BioGRID) [PMID 31871319]; SRGAP1 (DIP/HPRD) [PMID 11672528, 25150978]; SRM (BioGRID) [PMID 31478661]; SRMS (IntAct/BioGRID) [PMID 32707033]; SRP72 (BioGRID) [PMID 31478661]; SRP9 (BioGRID) [PMID 31871319]; SRPRA (BioGRID) [PMID 31871319]; SRPRB (BioGRID) [PMID 31871319]; SRSF1 (BioGRID) [PMID 31478661]; SSB (BioGRID) [PMID 31478661]; SSR1 (BioGRID) [PMID 31871319]; SSX2IP (BioGRID) [PMID 21988832]; ST13 (IntAct/BioGRID) [PMID 20936779]; STARD8 (BioGRID) [PMID 32203420]; STAT1 (BioGRID) [PMID 31478661]; STAU1 (IntAct/BioGRID/HPRD) [PMID 15121898, 31478661]; STBD1 (BioGRID) [PMID 31871319]; STEAP3 (BioGRID) [PMID 31871319]; STIM1 (BioGRID) [PMID 31871319]; STIM2 (BioGRID) [PMID 31871319]; STK11IP (BioGRID) [PMID 31871319]; STMN1 (BioGRID) [PMID 26344197].
CDC42 interacts with STMN2 (BioGRID) [PMID 31478661]; STOM (BioGRID) [PMID 31871319]; STON2 (BioGRID) [PMID 31871319]; STT3A (BioGRID) [PMID 31871319]; STT3B (BioGRID) [PMID 31871319]; STUB1 (BioGRID) [PMID 29511337]; STX10 (BioGRID) [PMID 31871319]; STX12 (BioGRID) [PMID 31871319]; STX16 (BioGRID) [PMID 31871319]; STX3 (IntAct/BioGRID) [PMID 26496610]; STX4 (BioGRID) [PMID 31871319]; STX5 (BioGRID) [PMID 31871319]; STX6 (BioGRID) [PMID 31871319]; STX7 (BioGRID) [PMID 31871319]; STX8 (BioGRID) [PMID 31871319]; STXBP3 (BioGRID) [PMID 31871319]; SUGT1 (HPRD) [PMID 14676191]; SULT1A1 (BioGRID) [PMID 31871319]; SUN1 (BioGRID) [PMID 31871319]; SUN2 (BioGRID) [PMID 31871319]; SYAP1 (BioGRID) [PMID 31871319]; SYDE1 (BioGRID) [PMID 31871319]; SYNE1 (IntAct/BioGRID) [PMID 20936779, 31871319]; SYNE2 (BioGRID) [PMID 20936779, 31871319]; SYNJ2BP (BioGRID) [PMID 31536960].
CDC42 interacts with TACC1 (BioGRID) [PMID 31871319]; TAF7 (BioGRID) [PMID 31871319]; TAGLN (BioGRID) [PMID 31871319]; TAMM41 (BioGRID) [PMID 31871319]; TANC2 (BioGRID) [PMID 31871319]; TAOK1 (BioGRID) [PMID 31871319]; TAOK2 (BioGRID) [PMID 31871319]; TAOK3 (BioGRID) [PMID 31871319]; TAP1 (BioGRID) [PMID 31871319]; TBC1D2 (IntAct) [PMID 21311754]; TBC1D3 (HPRD) [PMID 12612085]; TBC1D4 (IntAct) [PMID 21311754]; TBC1D5 (BioGRID) [PMID 31871319]; TBC1D8 (BioGRID) [PMID 31871319]; TBCA (BioGRID) [PMID 31478661]; TCEAL3 (BioGRID) [PMID 31478661]; TELO2 (BioGRID) [PMID 31871319]; TENM3 (BioGRID) [PMID 31871319]; TEX10 (BioGRID) [PMID 31871319]; TFB1M (BioGRID) [PMID 31871319]; TFRC (BioGRID) [PMID 31871319]; TGFBR1 (BioGRID) [PMID 15761153, 31871319]; TGFBR2 (BioGRID) [PMID 15761153]; THADA (BioGRID) [PMID 31871319]; THEM6 (BioGRID) [PMID 31871319].
CDC42 interacts with THRAP3 (IntAct/BioGRID) [PMID 31980649]; TIAM1 (BioGRID) [PMID 31871319, 32203420]; TJP1 (BioGRID) [PMID 31871319]; TM9SF3 (BioGRID) [PMID 31871319]; TMCO1 (BioGRID) [PMID 31871319]; TMED10 (BioGRID) [PMID 31478661]; TMED9 (BioGRID) [PMID 31478661]; TMEM109 (BioGRID) [PMID 31871319]; TMEM131 (BioGRID) [PMID 31871319]; TMEM184B (BioGRID) [PMID 31871319]; TMEM199 (BioGRID) [PMID 31871319]; TMEM209 (BioGRID) [PMID 31871319]; TMEM214 (BioGRID) [PMID 31871319]; TMEM237 (BioGRID) [PMID 31871319]; TMEM41B (BioGRID) [PMID 31871319]; TMEM87A (BioGRID) [PMID 31871319]; TMOD3 (IntAct/BioGRID) [PMID 31478661, 31980649]; TMPO (BioGRID) [PMID 31871319]; TMX1 (BioGRID) [PMID 31478661, 31871319]; TNF (BioGRID) [PMID 15485837]; TNFRSF10A (BioGRID) [PMID 31871319]; TNFRSF10B (BioGRID) [PMID 31478661, 31871319]; TNK2 (BIND/IntAct/BioGRID/HPRD) [PMID 10360579, 10684602, 11157984, 11394904, 15123659, 16052498 and 6 more]; TOMM40 (BioGRID) [PMID 31536960, 31871319]; TOP2B (BioGRID) [PMID 31871319].
CDC42 interacts with TOR1AIP1 (BioGRID) [PMID 31478661, 31871319]; TOR1AIP2 (BioGRID) [PMID 31871319]; TP53 (IntAct/BioGRID/HPRD) [PMID 16169070, 31478661]; TP53BP2 (IntAct) [PMID 26496610]; TPD52L2 (BioGRID) [PMID 31478661]; TPM1 (BioGRID) [PMID 31478661]; TRABD (BioGRID) [PMID 31871319]; TRAF2 (BioGRID) [PMID 24276241]; TRAF3 (BioGRID) [PMID 34745083]; TRAF6 (IntAct) [PMID 17353931]; TRAF7 (BioGRID) [PMID 31478661, 34215617]; TRIAP1 (BioGRID) [PMID 31536960]; TRIM13 (BioGRID) [PMID 31871319]; TRIM28 (BioGRID) [PMID 29955894, 31478661]; TRIM37 (BioGRID) [PMID 33194618]; TRIM45 (BioGRID) [PMID 31478661]; TRIM60 (BioGRID) [PMID 31478661]; TRIM67 (BioGRID) [PMID 36215168]; TRIO (BioGRID) [PMID 31478661]; TRIP10 (IntAct/BioGRID/HPRD) [PMID 9210375, 10713100, 12456510, 31478661]; TRIP11 (BioGRID) [PMID 31871319]; TRMT10C (BioGRID) [PMID 31871319]; TRPM7 (BioGRID) [PMID 31871319]; TRRAP (BioGRID) [PMID 31478661]; TSC1 (HPRD) [PMID 14676191].
CDC42 interacts with TSFM (BioGRID) [PMID 31478661]; TTC12 (BioGRID) [PMID 31478661]; TUBA1B (BioGRID) [PMID 31871319]; TUBA1C (BioGRID) [PMID 31871319]; TUBB (IntAct/BioGRID) [PMID 31980649]; TUBB3 (BioGRID) [PMID 31478661]; TUBB4A (IntAct/BioGRID) [PMID 31980649]; TUBB4B (IntAct/BioGRID) [PMID 31980649]; TXNDC12 (BioGRID) [PMID 31536960]; TXNL1 (BioGRID) [PMID 31478661]; TYMS (BioGRID) [PMID 31478661]; TYW1 (BioGRID) [PMID 31871319]; U2AF2 (BioGRID) [PMID 31478661]; UBAC2 (BioGRID) [PMID 31871319]; UBC (IntAct/BioGRID) [PMID 20936779, 31478661]; UBE2G2 (BioGRID) [PMID 31871319]; UBE2J1 (BioGRID) [PMID 31871319]; UBE2L3 (BioGRID) [PMID 31478661]; UBR1 (IntAct/BioGRID/HPRD) [PMID 16169070]; UBXN4 (BioGRID) [PMID 31871319]; UCK2 (BioGRID) [PMID 31871319]; UFL1 (BioGRID) [PMID 31871319]; UGCG (BioGRID) [PMID 31871319]; UGDH (BioGRID) [PMID 31478661]; UNC119 (IntAct/BioGRID/HPRD) [PMID 16169070].
CDC42 interacts with UNC5B (BioGRID) [PMID 31871319]; UNK (BioGRID) [PMID 25737280]; UQCRC2 (BioGRID) [PMID 26344197, 31871319]; URB2 (BioGRID) [PMID 31871319]; USE1 (BioGRID) [PMID 31871319]; USF2 (IntAct) [PMID 21311754]; USP19 (HPRD) [PMID 15023524]; USP6 (BioGRID) [PMID 12612085]; USP6NL (BioGRID) [PMID 31871319]; USP7 (HPRD) [PMID 14676191]; USP9X (BioGRID/HPRD) [PMID 14676191, 31871319]; UTP20 (BioGRID) [PMID 31871319]; UTRN (BioGRID) [PMID 31871319]; VAMP2 (BioGRID) [PMID 31871319]; VAMP3 (BioGRID) [PMID 31871319]; VAMP7 (BioGRID) [PMID 31871319]; VAMP8 (BioGRID) [PMID 31871319]; VANGL1 (BioGRID) [PMID 31871319]; VANGL2 (BioGRID) [PMID 31871319]; VAPA (BioGRID) [PMID 26344197, 31871319]; VAPB (BioGRID) [PMID 31871319]; VARS1 (BioGRID) [PMID 31478661]; VASN (BioGRID) [PMID 31871319]; VASP (IntAct/BioGRID) [PMID 24076653, 31478661]; VAV1 (IntAct/BioGRID/HPRD) [PMID 11287617, 18511940, 32203420].
CDC42 interacts with VAV2 (BioGRID) [PMID 31871319]; VCP (BioGRID) [PMID 31871319, 35562734]; VDAC2 (IntAct) [PMID 26496610]; VDAC3 (BioGRID) [PMID 31536960]; VEZT (BioGRID) [PMID 31871319]; VPS13A (BioGRID) [PMID 31871319]; VPS33B (BioGRID) [PMID 31871319]; VPS45 (BioGRID) [PMID 31871319]; VPS51 (BioGRID) [PMID 31871319]; VPS52 (BioGRID) [PMID 31871319]; VRK2 (IntAct/BioGRID) [PMID 20936779, 31871319]; VTI1B (BioGRID) [PMID 31871319]; WAS (BIND/IntAct/DIP/BioGRID/HPRD) [PMID 8625410, 8643625, 9422512, 9660763, 10360578, 10360579 and 13 more]; WASF1 (HPRD) [PMID 12181570]; WASF2 (HPRD) [PMID 12181570]; WASL (IntAct/BioGRID/HPRD) [PMID 9422512, 10724160, 10781580, 11331876, 15834156, 16293614 and 3 more]; WDR11 (BioGRID) [PMID 31871319]; WDR41 (BioGRID) [PMID 31871319]; WDR6 (BioGRID) [PMID 31871319]; WDR81 (BioGRID) [PMID 31871319]; WDR91 (BioGRID) [PMID 31871319]; WIPF1 (BioGRID) [PMID 11331876, 31871319]; WIPF2 (BioGRID) [PMID 31871319]; WIPF3 (BioGRID) [PMID 31871319]; WNK1 (IntAct/BioGRID) [PMID 26496610].
CDC42 interacts with WRN (BioGRID) [PMID 31871319]; WWP2 (BioGRID) [PMID 31871319]; XIAP (BioGRID) [PMID 28661476]; XPO1 (BioGRID) [PMID 31478661]; XPOT (BioGRID) [PMID 31871319]; XPR1 (BioGRID) [PMID 31871319]; YAF2 (HPRD) [PMID 11260256]; YARS1 (BioGRID) [PMID 31478661, 31871319]; YARS2 (BioGRID) [PMID 31871319]; YES1 (BioGRID) [PMID 31871319]; YIF1A (BioGRID) [PMID 31871319]; YKT6 (BioGRID) [PMID 31871319]; YWHAE (BioGRID) [PMID 31871319]; YWHAG (BioGRID) [PMID 31871319]; YWHAH (BioGRID/HPRD) [PMID 14676191, 31478661]; YWHAZ (HPRD) [PMID 14676191]; ZBTB18 (IntAct) [PMID 35800763]; ZC3H18 (BioGRID) [PMID 29298432]; ZC3H4 (IntAct/BioGRID) [PMID 26496610]; ZDHHC5 (IntAct/BioGRID) [PMID 31402609, 31871319]; ZDHHC8 (BioGRID) [PMID 31871319]; ZMYND11 (IntAct) [PMID 21311754]; ZNF175 (IntAct/BioGRID) [PMID 20936779]; ZNF234 (IntAct/BioGRID) [PMID 18230642, 18624398]; ZNF415 (BioGRID) [PMID 31478661].
CDC42 interacts with ZNF420 (BioGRID) [PMID 11157984]; ZNF622 (BioGRID) [PMID 31478661]; ZRANB1 (BioGRID) [PMID 35944360]; ZSWIM5 (BioGRID) [PMID 26496610]; ZSWIM6 (IntAct) [PMID 26496610]; ZW10 (BioGRID) [PMID 31871319].
CDC42 is in a complex with APC (CORUM) [PMID 15572129]; BCAR1 (CORUM) [PMID 17038317]; CRK (CORUM) [PMID 17038317]; IQGAP1 (CORUM) [PMID 15572129]; PARD6B (CORUM) [PMID 12606577]; TNK2 (CORUM) [PMID 17038317].